Organism: Danio rerio
Source: Alliance of Genome Resources curated wild-type expression
Aspect: zebrafish anatomy

Genes expressed here (34):
- alas2 (5'-aminolevulinate synthase 2): (Larval:Protruding-mouth, RT-PCR) PMID:31539803; (Hatching:Long-pec, RNA in situ) PMID:30459392; 4 more
- apoeb (apolipoprotein Eb): (Larval:Day 4, RNA in situ) PMID:34692673
- aqp1a.1 (aquaporin 1 (Colton blood group) a, tandem duplicate 1): (Larval:Day 4, immunohistochemistry) PMID:26677259
- blvra (biliverdin reductase A): (Pharyngula:Prim-25, RNA in situ) PMID:27760386; (Pharyngula:Prim-5, RNA in situ) PMID:27760386
- blvrb (biliverdin reductase B): (Pharyngula:Prim-25, RNA in situ) PMID:27760386; (Pharyngula:Prim-5, RNA in situ) PMID:27760386; 1 more
- epb41b: (Larval:Protruding-mouth, RNA in situ) PMID:20887560; (Adult, immunohistochemistry) PMID:17569566; 1 more
- epor (erythropoietin receptor): (Pharyngula:Prim-15, RNA in situ) PMID:17579187
- fli1 (Fli-1 proto-oncogene, ETS transcription factor): (Segmentation:26+ somites, RNA in situ) PMID:22510405
- gata1a (GATA binding protein 1a): (Segmentation:10-13 somites, RNA in situ) PMID:27339293; (Segmentation:26+ somites, RNA in situ) PMID:35388409; 20 more
- gypc (glycophorin C (Gerbich blood group)): (Adult, immunohistochemistry) PMID:17569566; (Adult, western) PMID:17569566
- hbaa1 (hemoglobin, alpha adult 1): (Hatching:Long-pec, RNA in situ) PMID:27244685; (Larval:Day 4, RNA in situ) PMID:27244685
- hbae1.1 (hemoglobin, alpha embryonic 1.1): (Larval:Day 4, RNA in situ) PMID:31467124; (Larval:Day 4, RNA in situ) PMID:25010335; 22 more
- hbae3 (hemoglobin alpha embryonic-3): (Larval:Day 6, RNA in situ) PMID:27638855; (Hatching:Long-pec, RNA in situ) PMID:33037038; 7 more
- hbbe1.1 (hemoglobin beta embryonic-1.1): (Pharyngula:Prim-5, RNA in situ) PMID:27377701; (Segmentation:14-19 somites, RNA in situ) PMID:19772888; 34 more
- hbbe2 (hemoglobin beta embryonic-2): (Segmentation:26+ somites, RNA in situ) PMID:18941117; (Pharyngula:Prim-5, RNA in situ) PMID:19460350; 6 more
- hbbe3 (hemoglobin beta embryonic-3): (Segmentation:10-13 somites, RNA in situ) PMID:19864643; (Pharyngula:Prim-5, RNA in situ) PMID:31101894; 13 more
- hif1ab (hypoxia inducible factor 1 subunit alpha b): (Larval:Protruding-mouth, RT-PCR) PMID:31539803
- ikzf1 (IKAROS family zinc finger 1 (Ikaros)): (Hatching:Long-pec, RNA in situ) PMID:27244685
- jak2a (Janus kinase 2a): (Pharyngula:Prim-25, RNA in situ) PMID:10515866
- mir144 (microRNA 144): (Pharyngula:Prim-5, RNA in situ) PMID:18849488
- mpl (MPL proto-oncogene, thrombopoietin receptor): (Larval:Day 4, RNA in situ) PMID:21079614
- ncoa4 (nuclear receptor coactivator 4): (Hatching:Long-pec, RNA in situ) PMID:26436293; (Larval:Protruding-mouth, RNA in situ) PMID:26436293
- p2ry12 (purinergic receptor P2Y12): (Pharyngula:Prim-5, RNA in situ) PMID:32555443
- piezo1 (piezo type mechanosensitive ion channel component 1 (Er blood group)): (Pharyngula:Prim-15, RNA in situ) PMID:23872304
- runx1 (RUNX family transcription factor 1): (Pharyngula:Prim-5, RNA in situ) PMID:23341543; (Pharyngula:Prim-25, RNA in situ) PMID:23341543; 4 more
- slc25a37 (solute carrier family 25 member 37): (Larval:Protruding-mouth, RT-PCR) PMID:31539803
- slc25a38a (solute carrier family 25 member 38a): (Larval:Protruding-mouth, RT-PCR) PMID:31539803
- slc25a39 (solute carrier family 25 member 39): (Larval:Protruding-mouth, RT-PCR) PMID:31539803
- slc4a1a (solute carrier family 4 member 1a (Diego blood group)): (Larval:Protruding-mouth, RT-PCR) PMID:31539803; (Larval:Day 4, RNA in situ) PMID:21079614; 6 more
- tal1 (T-cell acute lymphocytic leukemia 1): (Pharyngula:Prim-5, RNA in situ) PMID:17722983; (Pharyngula:Prim-5, RNA in situ) PMID:23591790; 2 more
- tspo (translocator protein): (Pharyngula:Prim-15, RNA in situ) PMID:19723704
- uros (uroporphyrinogen III synthase): (Larval:Protruding-mouth, RT-PCR) PMID:31539803
- vegfc (vascular endothelial growth factor c): (Hatching:Long-pec, RT-PCR) PMID:23698350; (Pharyngula:Prim-5, RT-PCR) PMID:23698350; 1 more
- xgb (x globin): (Adult, RT-PCR) PMID:27407144

Structure: nucleate erythrocyte
An erythrocyte having a nucleus.
Identifier: ZFA:0009256
Synonyms: RBC; red blood cell
Parent terms: is a blood cell
